Organism: Caenorhabditis elegans
Source: WormEnrichr library GO Molecular Function 2018
Set type: genes annotated to a Gene Ontology molecular function

Genes (53):
- ari-1.1 (E3 ubiquitin-protein ligase ari-1.1)
- cul-5 (Cullin-5)
- ncl-1 (B box-type domain-containing protein;B-box type zinc finger protein ncl-1;RING-type E3 ubiquitin transferase)
- H10E21.5 (RING-type domain-containing protein)
- gfi-3 (Protein gfi-3)
- apc-17 (Anaphase-promoting complex subunit 1)
- cul-3 (Cullin family profile domain-containing protein;Cullin neddylation domain-containing protein;Cullin-3)
- Y49F6B.9 (RBR-type E3 ubiquitin transferase)
- apc-1 (Anaphase-promoting complex subunit 1)
- par-2 (RING-type domain-containing protein)
- prp-19 (Pre-mRNA-processing factor 19)
- C17H11.6 (RBR-type E3 ubiquitin transferase)
- such-1 (Suppressor of spindle checkpoint defect 1)
- pdr-1 (E3 ubiquitin-protein ligase parkin;RBR-type E3 ubiquitin transferase;Ubiquitin-like domain-containing protein)
- rnf-126 (RING-type E3 ubiquitin transferase)
- hecw-1 (E3 ubiquitin-protein ligase hecw-1)
- F56D2.5 (RBR-type E3 ubiquitin transferase)
- rbx-2 (RING-box protein 2)
- ubr-1 (E3 ubiquitin-protein ligase ubr-1)
- plr-1 (putative E3 ubiquitin-protein ligase plr-1)
- cul-4 (Cullin-4)
- brd-1 (BRCA1-associated RING domain protein 1)
- rnf-121 (E3 ubiquitin ligase rnf-121)
- gei-17 (E3 SUMO-protein ligase gei-17)
- ari-2 (putative E3 ubiquitin-protein ligase ariadne-2)
- peli-1 (Protein pellino)
- eel-1 (HECT-type E3 ubiquitin transferase)
- C18B12.4 (RING-type domain-containing protein)
- Y53G8AR.5 (RING-type domain-containing protein)
- rpm-1 (E3 ubiquitin-protein ligase rpm-1)
- sel-11 (E3 ubiquitin-protein ligase hrd-1)
- ari-1.4 (Ariadne domain-containing protein;RBR-type E3 ubiquitin transferase)
- F10G7.10 (E3 ubiquitin-protein ligase)
- ari-1.3 (RBR-type E3 ubiquitin transferase)
- rbx-1 (RING-box protein 1)
- vhl-1 (von Hippel-Lindau tumor suppressor homolog)
- cul-2 (Cullin-2)
- tag-314 (RING-type domain-containing protein)
- brc-1 (Breast cancer type 1 susceptibility protein homolog;RING-type E3 ubiquitin transferase BRCA1)
- F56D2.2 (RBR-type E3 ubiquitin transferase)
- Y92H12A.2 (E3 ubiquitin-protein ligase;HECT-type E3 ubiquitin transferase)
- cul-6 (Cullin-6)
- siah-1 (E3 ubiquitin-protein ligase siah-1)
- sli-1 (E3 ubiquitin-protein ligase CBL)
- wwp-1 (E3 ubiquitin-protein ligase wwp-1)
- lin-41 (Protein lin-41)
- ari-1.2 (RBR-type E3 ubiquitin transferase)
- cul-1 (Cullin-1)
- nhl-1 (RING finger protein nhl-1;RING-type domain-containing protein)
- Y54E10A.11 (E3 ubiquitin-protein ligase listerin)
- skpt-1 (F-box domain-containing protein)
- apc-11 (Anaphase-promoting complex subunit 11)
- rnf-5 (E3 ubiquitin ligase rnf-5;RING finger protein 5;RING-type E3 ubiquitin transferase)

Gene set: ubiquitin-like protein ligase activity (GO:0061659)
